Compound: RO1151248-000
Species: Homo sapiens
Database: Probes & Drugs

Targets (42):
- TNK1 (tyrosine kinase non receptor 1): inhibitor; biochemical pActivity 6.36
- SRC (SRC proto-oncogene, non-receptor tyrosine kinase): inhibitor; biochemical pActivity 5.89
- EPHA2 (EPH receptor A2): inhibitor; biochemical pActivity 5.84
- EPHB4 (EPH receptor B4): inhibitor; biochemical pActivity 6.25
- PKN1 (protein kinase N1): inhibitor; biochemical pActivity 5.63
- GSK3B (glycogen synthase kinase 3 beta): inhibitor; biochemical pActivity 6.09
- ABL2 (ABL proto-oncogene 2, non-receptor tyrosine kinase): inhibitor; biochemical pActivity 6.2
- EPHA5 (EPH receptor A5): inhibitor; biochemical pActivity 6.03
- CSNK2A3 (casein kinase 2 alpha 3): inhibitor; biochemical pActivity 5.65
- PTK2B (protein tyrosine kinase 2 beta): inhibitor; biochemical pActivity 6.25
- CDKL5 (cyclin dependent kinase like 5): inhibitor; biochemical pActivity 5.65
- ATM (ATM serine/threonine kinase): inhibitor; biochemical pActivity 6.52
- PTK6 (protein tyrosine kinase 6): inhibitor; biochemical pActivity 5.94
- RET (ret proto-oncogene): inhibitor; biochemical pActivity 5.96
- CSNK2A1 (casein kinase 2 alpha 1): inhibitor; biochemical pActivity 5.65
- STK16 (serine/threonine kinase 16): inhibitor; biochemical pActivity 5.73
- PRKCQ (protein kinase C theta): inhibitor; biochemical pActivity 5.69
- PRKAG1 (protein kinase AMP-activated non-catalytic subunit gamma 1): inhibitor; biochemical pActivity 6.09
- FLT4 (fms related receptor tyrosine kinase 4): inhibitor; biochemical pActivity 5.78
- BCR (BCR activator of RhoGEF and GTPase): inhibitor; biochemical pActivity 5.86
- CHEK1 (checkpoint kinase 1): inhibitor; biochemical pActivity 5.79
- RPS6KA6 (ribosomal protein S6 kinase A6): inhibitor; biochemical pActivity 6.31
- PIK3CD (phosphatidylinositol-4,5-bisphosphate 3-kinase catalytic subunit delta): inhibitor; biochemical pActivity 6.74
- AAK1 (AP2 associated kinase 1): inhibitor; biochemical pActivity 6.04
- SIK2 (salt inducible kinase 2): inhibitor; biochemical pActivity 6.05
- EPHB2 (EPH receptor B2): inhibitor; biochemical pActivity 6.19
- TNK2 (tyrosine kinase non receptor 2): inhibitor; biochemical pActivity 6.35
- GAK (cyclin G associated kinase): inhibitor; biochemical pActivity 6.3
- CAMKK2 (calcium/calmodulin dependent protein kinase kinase 2): inhibitor; biochemical pActivity 5.75
- ERCC2 (ERCC excision repair 2, TFIIH core complex helicase subunit): inhibitor; biochemical pActivity 6.34
- EPHA4 (EPH receptor A4): inhibitor; biochemical pActivity 6.02
- PLK4 (polo like kinase 4): inhibitor; biochemical pActivity 6.02
- CDK7 (cyclin dependent kinase 7): inhibitor; biochemical pActivity 6.31
- PAK4 (p21 (RAC1) activated kinase 4): inhibitor; biochemical pActivity 5.95
- HCK (HCK proto-oncogene, Src family tyrosine kinase): inhibitor; biochemical pActivity 5.83
- FER (FER tyrosine kinase): inhibitor; biochemical pActivity 6.3
- PRKACG (protein kinase cAMP-activated catalytic subunit gamma): inhibitor; biochemical pActivity 6.21
- MAPK11 (mitogen-activated protein kinase 11): inhibitor; biochemical pActivity 6.26
- MAPK14 (mitogen-activated protein kinase 14): biochemical pActivity 5.97; cellular pActivity 6.29
- PRKAA1 (protein kinase AMP-activated catalytic subunit alpha 1): inhibitor; biochemical pActivity 5.97
- PTK2 (protein tyrosine kinase 2): inhibitor; biochemical pActivity 6.07
- GSK3A (glycogen synthase kinase 3 alpha): inhibitor; biochemical pActivity 6.23
